# Alcoholic Intoxication

Organism: Mus musculus
Source: Rat Genome Database disease ontology annotations
Evidence codes: IEP expression pattern; IMP mutant phenotype; ISO sequence orthology

An acute brain syndrome which results from the excessive ingestion of ETHANOL or ALCOHOLIC BEVERAGES.

Genes annotated directly (16):
- Nps (neuropeptide S): ISO PMID:19860802
- Gdnf (glial cell line derived neurotrophic factor): IEP PMID:24061482
- Ngf (nerve growth factor): IEP PMID:19861148; ISO PMID:18639986
- Per2 (period circadian clock 2): ISO from CTD PMID:15608650
- Nr3c1 (nuclear receptor subfamily 3, group C, member 1): sexual dimorphism, ISO PMID:20731635
- Fos (Fos proto-oncogene, AP-1 transcription factor subunit): ISO PMID:12351928; ISO PMID:26727528
- Mir146 (microRNA 146): sexual dimorphism, ISO PMID:32937997
- Bdnf (brain derived neurotrophic factor): IEP PMID:19861148
- Mir182 (microRNA 182): sexual dimorphism, ISO PMID:32937997
- Ntrk1 (neurotrophic tyrosine kinase, receptor, type 1): IEP PMID:19861148
- Npsr1 (neuropeptide S receptor 1): ISO PMID:19860802
- Ifng (interferon gamma): treatment, IMP PMID:9514301
- Ntrk2 (neurotrophic tyrosine kinase, receptor, type 2): IEP PMID:24061482
- Mir21a (microRNA 21a): sexual dimorphism, ISO PMID:32937997
- Arc (activity regulated cytoskeletal-associated protein): disease progression, IEP PMID:26708208
- Drd2 (dopamine receptor D2): treatment, ISO PMID:28300818

Identifier: DOID:9000499
Synonyms: Drunkenness; Drunkennesses
Parent terms: is a Alcohol-Related Disorders
